Organism: Homo sapiens
Source: Alliance of Genome Resources disease annotations
Evidence codes: IAGP association of genotype and phenotype

Associated genes (1):
- PET100 (PET100 cytochrome c oxidase chaperone): implicated, IAGP

Disease: mitochondrial complex IV deficiency nuclear type 12
A COX deficiency, benign infantile mitochondrial myopathy that has material basis in homozygous mutation in the PET100 gene on chromosome 19p13.2.
Identifier: DOID:0070498
Synonyms: MC4DN12; PET100-RELATED CONDITION
Parent terms: is a autosomal recessive disease; is a COX deficiency, benign infantile mitochondrial myopathy
